GO term: lumenal side of endoplasmic reticulum membrane
Species: Candida albicans SC5314
Database: Gene Ontology annotations
Description: The leaflet of the endoplasmic reticulum membrane that faces the lumen, including any protein embedded in, attached to, or peripherally associated with it.
Identifier: GO:0098553
Parent terms: is a lumenal side of membrane; part of endoplasmic reticulum membrane
Aspect: cellular component
Evidence codes: IEA electronic annotation

Genes annotated directly (1):
- CWH41 (Cwh41p): located in, IEA
